Phenotype: male larval germline cyst
Species: Drosophila melanogaster
Database: FlyBase phenotype annotations (phenotypic class, or the anatomical structure affected)
Description: A germline cyst of the male larva. It contains developing male germ cells from the spermatogonial stage to the end of the primary spermatocyte stage (Mahadevaraju et al., 2021).
Identifier: FBbt:00059185
Parent terms: is a germline cyst; is a male-specific anatomical entity; part of larval testis

Genes whose perturbation gives this phenotype (1):
- Caf1-55 (Chromatin assembly factor 1, p55 subunit): Caf1-55<p55-1> PMID:37843278
